# MP:0003924 diaphragmatic hernia

Organism: Mus musculus
Source: Enrichr library MGI Mammalian Phenotype 2017
Set type: genes associated with a phenotype

Genes (23):
Chat, Dnase2a, Efemp2, Fbn1, Fgfrl1, Foxh1, Frem1, Frem2, Fuz, Gata4, Hlx, Hoxb4, Kif7, Kl, Lox, Lrp1, Met, Pbx1, Pdgfra, Slit3, Sox7, Wdr35, Wt1
